# medulla intrinsic neuron Mi7

Organism: Drosophila melanogaster
Source: Alliance of Genome Resources curated wild-type expression

Medulla intrinsic neuron with both fine and bleb-type arborizations in medulla layer M6, but with only fine arborizations in medulla layers M1, M3, M5 and M8. It is a cholinergic neuron (Varija Raghu et al., 2011).

Genes expressed here (1):
- ChAT (Choline acetyltransferase): (adult stage, in situ reporter) PMID:21120933

Identifier: FBbt:00003782
Synonyms: medullary intrinsic neuron Mi7; Mi7
Parent terms: is a medulla intrinsic columnar neuron; is a adult cholinergic neuron
